PFOCR Pathways 2023
Organism: Homo sapiens
Source: Enrichr
Each entry lists genes read from a pathway figure of a published paper.

## PMC7708667 F1
Genes: TLR2, MYD88, CXCL13, NLRP3, IL18, CD14, TLR4, CD44

## PMC7795223 F1
Genes: SRC, AIP, ARNT, AHR, CYP1B1

## PMC7597592 F9
Genes: IL6, CCL12, RIPK3, FADD, CCL2, RIPK1

## PMC6886699 F9
Genes: SRC, EGF, TRPC3, GRB2, EGFR

## PMC7407354 F1
Genes: PC, PCX, GLS, PCK2, PCK1, TYR

## PMC4868905 F2
Genes: CXCL8, CCL12, CCL5, CXCL2, CCL2, TNF, CXCL1, CXCL3

## PMC7610307 F3
Genes: MMP7, GSK3B, APC, LRP6, LRP5

## PMC7515865 F1
Genes: BCR, RHEB, PTEN, TSC2, TSC1, RICTOR, PDK1

## PMC7916982 F9
Genes: MYD88, SYK, MAL, BTK, TNF, PDK1, BMX

## PMC7249691 F8
Genes: STAT4, IL12RB2, TYK2, IL12RB1, JAK2

## PMC6627216 F1
Genes: CHEK2, ATM, CCDC6, BRCA1, BRCA2, ATR

## PMC7254712 F4
Genes: NPNT, VWF, CHAD, CD36, VTN, CD44

## PMC6719163 F6
Genes: BAD, BAX, CALR, MTOR, ATF4

## PMC5817364 F2
Genes: PPARA, IRS1, KEAP1, IL6R, CD36

## PMC7567487 F2
Genes: NRP2, CD63, LAMP1, TFRC, GP2

## PMC5242448 F1
Genes: SRC, NOTCH1, MMP2, MMP9, EGFR, ICAM1

## PMC7251742 F9
Genes: BMP2, APC, TAFAZZIN, DKK1, RUNX2

## PMC8000236 F6
Genes: PPARA, CXCR1, TRP63, IGF1, MTOR, CDC42, TP63

## PMC8040299 F10
Genes: BCL2, BAX, PDK1, MMP9, MTOR

## PMC7325485 F1
Genes: MAF, GSTM2, GCLC, GPX2, CUL3, PGAM5, SQSTM1, GSTM7

## PMC6989439 F3
Genes: TF, PC, APC, VWF, PCX, TRF, TFPI

## PMC7492390 F2
Genes: CXCL10, CXCL9, CD4, APC, CXCR3, IFNG

## PMC2784025 F8
Genes: CASP9, NEUROD6, APAF1, XIAP, CASP3

## PMC7426153 F5
Genes: ACD, FES, FAP, CIT, GIP

## PMC7912608 F5
Genes: CXCR4, PTN, BCL2, TIMP1, HIF1A

## PMC7506081 F3
Genes: ACLY, MYD88, CCL12, CCL4, CCL3, CCL2, TLR4

## PMC4563693 F7
Genes: COL3A1, SCX, TNMD, VIM, TNC, CCN2

## PMC7798015 F4
Genes: NOTCH1, AKT1, BCL2, BAX, NFKB1, CCNL1

## PMC6953055 F4
Genes: SOCS3, EBP, MYC, IL6ST, MTOR

## PMC8058565 F5
Genes: CREB1, CAT, CAV3, BAD, CAV2, CAV1, HMGCR, SIRT1

## PMC7842149 F1
Genes: ACE2, ACE, ADAM17, GRAP, TMPRSS2

## PMC7293352 F3
Genes: INS2, INPP1, IMPA1, IMPA2, IPMK, PTEN, INS

## PMC7018659 F8
Genes: TLR2, CXCL12, CCL12, CCL5, NLRP3, CCL2, TLR4, CXCL5

## PMC4845654 F4
Genes: GSK3B, APC, REST, LRP6, LRP5, GLIS2

## PMC3385949 F1
Genes: EGF, FLT3, MST1, IGF1, NGF, EGFR, IL3, MDM2

## PMC7378533 F2
Genes: STAT1, STAT2, STAT3, IRF9, TYK2, JAK1, JAK2

## PMC7476100 F7
Genes: MAX, MTA2, MYC, SIRT2, VEGFA

## PMC7991810 F2
Genes: RPS6, AKT1, AKT2, MTOR, CDC42, EPS8

## PMC7992277 F10
Genes: NR1I4, CA2, NR1I3, CA1, CAD, NACA, MCU

## PMC7397197 F5
Genes: AIM2, TBK1, IRF3, TNF, CGAS

